Disease: hereditary spastic paraplegia 80
Species: Homo sapiens
Database: Alliance of Genome Resources disease annotations
Description: A hereditary spastic paraplegia characterized by juvenile-onset of progressive spasticity and hyperreflexia affecting mainly the lower limbs that has material basis in heterozygous mutation in the UBAP1 gene on chromosome 9p13.3.
Identifier: DOID:0112341
Synonyms: autosomal dominant spastic paraplegia 80; SPG80; UBAP1-related condition
Parent terms: is a autosomal dominant disease; is a hereditary spastic paraplegia
Evidence codes: IAGP association of genotype and phenotype; IEA electronic annotation

Associated genes (1):
- UBAP1 (ubiquitin associated protein 1): implicated via orthology, IEA based on Ubap1 (Mmu) | implicated, IAGP
